# negative regulation of calcineurin-NFAT signaling cascade

Organism: Homo sapiens
Source: Harmonizome dataset GO Biological Process Annotations 2025
Set type: biological process
Association: gene-biological process associations from curated gene annotations
Measurement: association by literature curation

Any process that stops, prevents, or reduces the frequency, rate or extent of the calcineurin-NFAT signaling cascade. (Gene Ontology, GO_0070885)

Genes (12):
ACTN3 ATP2B4 CHORDC1 DYRK2 FHL2 GSK3B HOMER2 HOMER3 MYOZ1 MYOZ2 PRNP RCAN1

Link: http://amigo.geneontology.org/amigo/term/GO:0070885
